# C/EBP complex

Organism: Canis lupus familiaris
Source: Gene Ontology annotations
Aspect: cellular component
Evidence codes: IEA electronic annotation

A dimeric, sequence specific DNA-binding transcription factor complex regulating the expression of genes involved in immune and inflammatory responses. Exists at least as alpha and beta homodimeric forms. Binds to regulatory regions of several acute-phase and cytokines genes and probably plays a role in the regulation of acute-phase reaction, inflammation and hemopoiesis. The consensus recognition site is 5'-T[TG]NNGNAA[TG]-3'. Transcription factor activity is inhibited by binding of CHOP forming heterodimers with alternative transcription factor activities.

Genes annotated directly (1):
- CEBPB (CCAAT enhancer binding protein beta): part of, IEA

Identifier: GO:1990647
Synonyms: C/EBP homodimer complex; C/EBP transcription factor complex
Parent terms: is a RNA polymerase II transcription regulator complex
